# forebrain

Organism: Mus musculus
Source: TISSUES (Jensen lab), knowledge channel; confidence from 1 to 5
Aspect: BrendaTissueOBO
Further genes annotated only to more specific terms: 387

The anterior of the three primary divisions of the developing vertebrate brain or the corresponding part of the adult brain that includes especially the cerebral hemispheres, the thalamus, and the hypothalamus and that especially in higher vertebrates is the main control center for sensory and associative information processing, visceral functions, and voluntary motor functions.

Genes annotated directly (1):
- Grik5 (glutamate receptor, ionotropic, kainate 5 (gamma 2)): confidence 4, UniProtKB-RC

Identifier: BTO:0000478
Parent terms: part of brain
Child terms with annotated genes: telencephalon (363); diencephalon (31)
